# regulation of neurotrophin TRK receptor signaling pathway

Organism: Homo sapiens
Source: miEAA, miRPathDB GO Biological process mature

microRNAs (1):
hsa-miR-21-5p
